# potassium channel regulator activity

Organism: Canis lupus familiaris
Source: Gene Ontology annotations
Aspect: molecular function
Evidence codes: IBA biological aspect of ancestor; IEA electronic annotation

Binds to and modulates the activity of a potassium channel.

Genes annotated directly: enables, IEA (10):
KCNIP1, KCNAB2, KCNIP4, DPP6, ADRB2, KCNAB1, DLG1, SGK2, KCNMB2, AKAP9

Genes annotated directly: enables, IBA (8):
KCNB1, KCNB2, KCNF1, KCNS3, KCNV1, KCNV2, SGK1, SGK3

Genes annotated directly: enables, IBA; IEA (18):
- A0A8I3PYI8
- KCNG1 (potassium voltage-gated channel modifier subfamily G member 1)
- DPP10 (dipeptidyl peptidase like 10)
- KCNAB3 (potassium voltage-gated channel subfamily A regulatory beta subunit 3)
- A0A8I3P4I4
- KCNMB4 (potassium calcium-activated channel subfamily M regulatory beta subunit 4)
- KCNIP3 (potassium voltage-gated channel interacting protein 3)
- KCNIP2 (potassium voltage-gated channel interacting protein 2)
- KCNG4 (potassium voltage-gated channel modifier subfamily G member 4)
- KCNE5 (potassium voltage-gated channel subfamily E regulatory subunit 5)
- KCNS2 (potassium voltage-gated channel modifier subfamily S member 2)
- AMIGO1 (adhesion molecule with Ig like domain 1)
- KCNG3 (potassium voltage-gated channel modifier subfamily G member 3)
- KCNE2 (potassium voltage-gated channel subfamily E regulatory subunit 2)
- KCNMB3 (potassium calcium-activated channel subfamily M regulatory beta subunit 3)
- KCNE3 (potassium voltage-gated channel subfamily E regulatory subunit 3)
- KCNMB1 (potassium calcium-activated channel subfamily M regulatory beta subunit 1)
- KCNS1 (potassium voltage-gated channel modifier subfamily S member 1)

Further genes annotated to more specific terms (12):
LRRC55, ENSA, NEDD4L, WNK4, LRRC26, WNK1, NEDD4, LRRC38, WNK2, LRRC52, CAV1, NRROS

Identifier: GO:0015459
Synonyms: potassium channel gating activity
Parent terms: is a ion channel regulator activity
Child terms with annotated genes: potassium channel inhibitor activity (7); potassium channel activator activity (5)
